Hereditary spherocytosis
Homo sapiens, Enrichr library DisGeNET

Set type: genes associated with a disease
Resource: https://www.disgenet.org

Genes (27):
ANK1 AQP1 CAD CD47 DHODH EMC10 EPB42 G6PD GYPA GYPB HFE HK1 KLF1 PRDX2 RN7SL263P SDS SLC26A6 SLC26A7 SLC26A8 SLC4A1 SPRR2A SPTA1 SPTB ST8SIA4 TBP
UGT1A1 UMPS
